Organism: Danio rerio
Source: Gene Ontology annotations
Aspect: biological process
Evidence codes: IBA biological aspect of ancestor

Genes annotated directly (1):
- camkk1a (calcium/calmodulin dependent protein kinase kinase 1a): involved in, IBA

GO term: CAMKK-AMPK signaling cascade
The series of molecular signals in which calmodulin-dependent protein kinase activity enabled by a CAMKK directly activates an AMPK. The cascade begins with calmodulin binding calcium which in turn binds CAMKK enabling its calmodulin-dependent protein kinase activity. The cascade ends with AMP-activated protein kinase activity.
Identifier: GO:0061762
Parent terms: is a calcium-mediated signaling
